Organism: Xenopus laevis
Source: Gene Ontology annotations
Aspect: biological process
Evidence codes: ISS sequence or structural similarity

Genes annotated directly (2):
- fmr1.L (fragile X messenger ribonucleoprotein 1 L homeolog): acts upstream of or within, ISS
- fmr1.S (fragile X messenger ribonucleoprotein 1 S homeolog): acts upstream of or within, ISS

GO term: positive regulation of receptor internalization
Any process that activates or increases the frequency, rate or extent of receptor internalization.
Identifier: GO:0002092
Synonyms: up regulation of receptor internalization; up-regulation of receptor internalization; upregulation of receptor internalization
Parent terms: is a regulation of receptor internalization; is a positive regulation of receptor-mediated endocytosis
Regulates: positively regulates receptor internalization
